Organism: Rattus norvegicus
Source: miEAA, miRWalk GO mature

microRNAs (3):
rno-miR-132-3p, rno-miR-21-5p, rno-miR-494-3p

microRNA set: GO0035335 peptidyl tyrosine dephosphorylation
